Organism: Rattus norvegicus
Source: Gene Ontology annotations
Aspect: biological process
Evidence codes: ISO sequence orthology

Genes annotated directly (1):
- Pthlh (parathyroid hormone-like hormone): acts upstream of or within, ISO

GO term: mammary gland bud elongation
The process in which the mammary gland bud grows along its axis.
Identifier: GO:0060649
Parent terms: is a developmental growth involved in morphogenesis; part of mammary gland bud morphogenesis
